K12H6.12 (C2H2-type domain-containing protein)
Caenorhabditis elegans, GTRD 18.06

Method: at least one ChIP-seq meta-cluster of the factor in the promoter, -1000 to +100 bp from the transcription start site

Bound genes (93):
- mtcu-2 (Protein MTO1 homolog, mitochondrial)
- ftt-2 (14-3-3 domain-containing protein;14-3-3-like protein 2)
- F44E5.4 (Heat shock protein 70)
- mog-4 (putative pre-mRNA-splicing factor ATP-dependent RNA helicase mog-4)
- supr-1 (SUPpressor of Rpm-1)
- drr-2 (RRM domain-containing protein)
- Y24D9A.9 (ncRNA)
- nspc-17 (Nematode Specific Peptide family, group C)
- lig-4 (DNA ligase IV)
- set-16 (PHD-type domain-containing protein)
- Y24D9A.10 (ncRNA)
- Y82E9BR.30 (ncRNA)
- F28D1.13 (ncRNA)
- Y82E9BR.27 (ncRNA)
- F32D8.13 (Phosphomevalonate kinase)
- emb-1 (Anaphase-promoting complex subunit emb-1)
- rpl-7A (Large ribosomal subunit protein eL8)
- C34C12.2 (Fibronectin type-III domain-containing protein)
- ain-1 (ALG-1 INteracting protein)
- dnj-13 (DnaJ homolog subfamily B member 13)
- C26C6.12 (ncRNA)
- npp-14 (Nuclear pore complex protein 14)
- pck-2 (Phosphoenolpyruvate carboxykinase)
- cel-1 (mRNA guanylyltransferase)
- F44E5.5 (Heat shock protein 70)
- F59C6.19 (ncRNA)
- F54D5.18 (ncRNA)
- pbrm-1 (Bromo domain-containing protein;HMG box domain-containing protein)
- F52D10.12 (ncRNA)
- F10E9.4 (uncharacterized protein)
- Y82E9BR.3 (ATP synthase c subunit)
- fbxb-58 (F-box associated domain-containing protein)
- W09C5.12 (Leucine Rich repeat-containing domain protein)
- K11H12.12 (ncRNA)
- dpm-3 (putative dolichol-phosphate mannosyltransferase subunit 3)
- C16C2.7 (ncRNA)
- trap-3 (Translocon-associated protein subunit gamma)
- pqbp-1.2 (pseudo)
- Y17G9B.5 (Evolutionarily conserved signaling intermediate in Toll pathway, mitochondrial)
- wbp-4 (U1-type domain-containing protein)
- serp-1.1 (Stress-associated endoplasmic reticulum protein 2)
- K11H12.13 (ncRNA)
- Y77E11A.7 (Dynein heavy chain;Dynein heavy chain 1, axonemal;PHD finger protein 10;SET domain-containing protein)
- cnk-1 (Connector enhancer of kinase suppressor of ras)
- rpa-2 (Replication protein A C-terminal domain-containing protein)
- ints-4 (Integrator complex subunit 4/Protein SIEL C-terminal Ig-like domain-containing protein)
- tasp-1 (TASPase homolog)
- akap-17A (RRM domain-containing protein)
- ntl-2.1 (NOT2/NOT3/NOT5 C-terminal domain-containing protein)
- rpl-3 (Large ribosomal subunit protein uL3)
- C07H6.2 (E3 ubiquitin-protein ligase PPP1R11)
- K11H12.8 (Growth hormone-inducible transmembrane protein;Ilv operon leader peptide;uncharacterized protein)
- F56G4.6 (Rod_C domain-containing protein)
- Y105C5A.1272 (EAL domain-containing protein)
- F52D10.7 (ncRNA)
- F13D12.11 (ncRNA)
- rpl-15 (Large ribosomal subunit protein eL15)
- Y55F3AR.2 (Thioredoxin domain-containing protein)
- K10D2.5 (uncharacterized protein)
- eef-1A.2 (Elongation factor 1-alpha)
- rps-23 (Small ribosomal subunit protein uS12)
- pdtf-1 (Permeability-Determining Transcription Factor)
- ZK994.t2 (tRNA-Lys)
- rpl-18A (Large ribosomal subunit protein eL20)
- F59C6.15 (ncRNA)
- jtr-1 (Protein JTB)
- sec-61.B (Protein transport protein Sec61 subunit beta)
- F10E9.5 (uncharacterized protein)
- F59C6.18 (FMRF-Like Peptide)
- rps-24 (Small ribosomal subunit protein eS24)
- F54D5.22 (ncRNA)
- cyc-2.1 (Cytochrome c 2.1)
- K07D4.2 (GIY-YIG domain-containing protein)
- K08F11.7 (ncRNA)
- prp-19 (Pre-mRNA-processing factor 19)
- dnj-28 (J domain-containing protein)
- cox-5A (Cytochrome c oxidase subunit 5A, mitochondrial)
- Y38F2AR.16 (ncRNA)
- set-21 (SET domain-containing protein)
- sec-61.G (Protein transport protein Sec61 subunit gamma)
- ZK994.7 (ncRNA)
- Y62F5A.12 (Reverse transcriptase domain-containing protein)
- 21ur-13616 (ncRNA)
- rpr-1 (ncRNA)
- W03C9.9 (ncRNA)
- his-37 (Histone H4)
- K01G5.10 (Haloacid dehalogenase-like hydrolase domain-containing protein 3)
- cct-8 (CCT-theta;T-complex protein 1 subunit theta)
- eelo-2 (Peptidase M3A/M3B catalytic domain-containing protein)
- Y105C5A.1268 (Transposase)
- F10E9.7 (uncharacterized protein)
- F54D5.9 (F-box domain-containing protein)
- eat-16 (RGS domain-containing protein;Regulator of G-protein signaling 7)
